Endocrine cells, Islets
Mus musculus, singleCellBase

Subtypes: Beta cell; Alpha cell; Delta cell; PP cell; Endocrine progenitors
Papers: Long-Term Expansion of Pancreatic Islet Organoids from Resident Procr + Progenitors | Sel1L-Hrd1 ER-associated degradation maintains β cell identity via TGF-beta signaling
Tissue: Islets

Markers, PMID 32200801 (1):
- Ins2 (insulin II)

Markers, PMID 32200801 (1):
- Gcg (glucagon)

Markers, PMID 32200801 (1):
- Sst (somatostatin)

Markers, PMID 32200801 (1):
- Ppy (pancreatic polypeptide)

Markers, PMID 32182217 (1):
- Neurog3 (neurogenin 3)
